# POU5F1B (POU class 5 homeobox 1B)

Organism: Homo sapiens
Source: ChEA3 tissue library, retina
Content: genes co-expressed with the factor in samples of this tissue

Co-expressed genes (300):
ANKUB1, AMD1P4, IQANK1, RP11-229P13.2, TMPRSS12, C2orf81, F2RL3, CLLU1, TMPRSS11B, SLC3A1, RHD, SLCO4C1, NUDT16L2P, KLRG1, HTR3B, AL365202.1, ANKRD7, SMIM31, CLN5, SUCLG2P4, SLC22A25, PGBD2, LDHAL6CP, MOGAT3, CPN2,
DELEC1, A1BG, LIN28A, FBXO24, ZG16, PRDM14, ABHD1, P2RX4, CASP16P, ADAMTSL3, TPTE2P2, SPP2, IGFL2, ZBP1, AC007040.11, AC004980.9, TMEM236, RP5-1198O20.5, SIGLEC8, EPS15P1, RP11-551L14.4, TCF23, HTRA4, EFCAB5, SLC52A1,
MS4A2, RP11-15G8.1, RP11-9J18.1, SLC22A11, NANOG, FOXL2NB, SH2D6, SLC25A45, LRRC74B, RP11-203I2.2, LCN15, RP11-402K9.1, RP11-386I23.1, CTD-2521M24.4, IDO2, DLEU1, HYKK, CYB5R5, KLHL33, SLC5A9, FCAR, CHST6, MTCYBP14, PATE4, TRIM73,
CYP1A2, IZUMO1, MORN3, MARCKSL1P2, DHRS2, TMEM213, GBP5, ZKSCAN3, LMNTD1, NXNL2, REDIC1, NPAP1, IQCF3, USHBP1, AC010980.2, SLC35A3, OR2A9P, GYPA, GOLGA2P11, WTIP, GSTO2, RP4-701O16.5, HLA-L, DISP1, NOTO,
SIDT1, RP11-15J10.8, TMC2, CYP4F8, HNRNPA1P54, SLC18A1, CCDC30, LILRB4, SPATA6L, EFCAB3, ACSBG1, TLR10, INO80C, RP11-64D22.1, DYNAP, RBM22P2, FAM181B, APELA, CLEC4E, ATP5F1AP10, LILRA2, RP11-307A17.2, ENPP7P8, HELB, CCDC83,
SLC35E3, TNFRSF9, CFL1P1, KATNAL2, TTC34, CCDC125, C4orf17, KCNV1, SLC2A5, GRAMD4P3, SFT2D2, AP002962.1, OR7A5, ANKRD20A19P, NFX1, CFAP74, GAPT, SLC22A20P, DNAH12, NADSYN1, ERVW-1, KLRD1, DNAJC10, RP11-646I6.3, CFAP299,
MARVELD3, TMEM116, RP11-169L17.3, PCDHB1, PPP5D1P, LINC02898, RP11-536C10.3, CFAP107, RP4-569D19.5, HYAL4, RGS13, CCDC38, ACSM2A, FABP2, RPL3L, CCDC122, FGD5P1, MCOLN2, C4orf36, IL12RB1, EPPIN, RP1-274L7.4, CFLAR, RP11-749H20.3, MYORG,
LHFPL5, ZNF169, CYB5R4, ACOT11, C9orf85, ANKRD36BP2, TAC4, FAM153CP, TEX35, HACD4, AC008072.1, CTB-159G17.3, CCDC169, PRND, CATSPERB, MYO1F, ALG11, LINC00680, MORC4, KIAA2012, NAALADL2, KHDC1, CORIN, ACSM2B, ALPK1,
AC073065.3, ZNF556, GLIPR1L2, CHST12, TECRL, C5AR2, ZNF19, FER1L5, BP-21201H5.1, FBXL18, KCNMB1, RP11-226E21.4, XAF1, ZC3H11D, PLG, MTRFR, ZNF670-ZNF695, SPN, ZC3H12D, ADAM3A, TCEANC2, FBXO15, SZT2, PNLIPRP1, IGSF6,
RDH16, CAPS, TMEM212, SLC38A6, ANKRD20A5P, ABO, FAM180B, FSIP2, FCRL3, NPB, RP5-1063M23.3, FUT2, SCIMP, SH2D3A, TPH2, SACK1F, RP5-1000K24.2, POTEC, NAV3, ZNF26, AKR1B15, TPTEP1, ANKLE1, FRK, INSL6,
CD3G, CYP46A1, ANXA13, VNN3P, SLFN12L, RP11-455G16.1, MYLK3, ASB3, RP11-286N22.8, RP11-74M13.4, CFAP69, SHISAL2A, CCDC90B, HTN1, PCDHA4, DUSP11, FCRL5, FAM221A, HLA-DQA1, HNRNPA3P14, GYG2P1, SRD5A1, TMEM182, ARHGAP15, TBC1D8B,
AL023806.1, PRDM7, RP11-10O17.1, SLC19A4P, TCAF2, SIGLEC10, RP11-568K15.1, LCLAT1, TRPV3, C8orf34, CHP2, NECTIN4-AS1, PTPRVP, FLJ42102, OLA1P3, SULT1B1, ALG14, CYSLTR1, TLL2, SRD5A3, FFAR2, CYP3A5, CDC20B, KYNU, LRRD1
